nucleotide-excision repair complex
Sus scrofa, Gene Ontology annotations

Any complex formed of proteins that act in nucleotide-excision repair.

Identifier: GO:0000109
Parent terms: is a nuclear protein-containing complex
Child terms with annotated genes: nucleotide-excision repair factor 1 complex (3); nucleotide-excision repair factor 3 complex (3); ERCC4-ERCC1 complex (4); XPC complex (3)
Aspect: cellular component
Evidence codes: IBA biological aspect of ancestor; IEA electronic annotation

Genes annotated directly (1):
- ERCC8 (ERCC excision repair 8, CSA ubiquitin ligase complex subunit): part of, IBA; IEA

Genes annotated directly: part of, IEA (4):
ERCC1, ERCC4, POLD1, RBX1

Further genes annotated to more specific terms (9):
- BIVM (basic, immunoglobulin-like variable motif containing)
- CETN2 (centrin 2)
- ERCC3 (ERCC excision repair 3, TFIIH core complex helicase subunit)
- ERCC5 (ERCC excision repair 5, endonuclease)
- RAD23B (RAD23 homolog B, nucleotide excision repair protein)
- SLX4 (SLX4 structure-specific endonuclease subunit)
- XPA (XPA, DNA damage recognition and repair factor)
- XPC (XPC complex subunit, DNA damage recognition and repair factor)
- XRCC1 (X-ray repair cross complementing 1)
